Leukemia, Lymphoblastic, Acute, Childhood
Homo sapiens, miEAA, HMDD precursor

microRNAs (10):
hsa-mir-5100 hsa-mir-210 hsa-mir-34c hsa-let-7f-5p hsa-mir-25 hsa-mir-708 hsa-mir-182 hsa-mir-143 hsa-mir-34b hsa-mir-196b
